# myofilament

Organism: Homo sapiens
Source: Gene Ontology annotations
Aspect: cellular component
Evidence codes: IDA direct assay; IEA electronic annotation

Any of the smallest contractile units of a myofibril (striated muscle fiber).

Genes annotated directly (1):
- MYBPHL (myosin binding protein H like): located in, IDA PMID:28778945; IEA

Further genes annotated to more specific terms (25):
TMOD3 TPM3 PVALEF LMOD2 TMOD2 TMOD1 TNNT1 TNNI2 TTN TNNT3 ACTA1 TNNT2 LMOD3 TPM4 TMOD4 TRIM32 MYBPC3 LMOD1 MYOM1 TPM2 TNNC2 TPM1 TNNI1 TNNI3 TNNC1

Identifier: GO:0036379
Synonyms: striated muscle filament
Parent terms: is a cellular anatomical structure; part of myofibril
Child terms with annotated genes: striated muscle myosin thick filament (3); striated muscle thin filament (22)
